proton-transporting V-type ATPase, V0 domain
Drosophila melanogaster, Gene Ontology annotations

A protein complex that forms part of a proton-transporting V-type ATPase and mediates proton transport across a membrane. The V0 complex consists of at least four different subunits (a,c,d and e); six or more c subunits form a proton-binding rotor ring.

Identifier: GO:0033179
Parent terms: is a proton-transporting two-sector ATPase complex, proton-transporting domain; part of proton-transporting V-type ATPase complex
Child terms with annotated genes: vacuolar proton-transporting V-type ATPase, V0 domain (19)
Aspect: cellular component
Evidence codes: IEA electronic annotation

Genes annotated directly: part of, IEA (18):
- Vha100-2 (Vacuolar H[+] ATPase 100kD subunit 2)
- VhaM9.7-d (Vacuolar H[+] ATPase M9.7 subunit d)
- Vha100-4 (Vacuolar H[+] ATPase 100kD subunit 4)
- Vha16-2 (Vacuolar H[+] ATPase 16kD subunit 2)
- Vha16-3 (Vacuolar H[+] ATPase 16kD subunit 3)
- Vha16-1 (Vacuolar H[+] ATPase 16kD subunit 1)
- VhaPPA1-1 (Vacuolar H[+] ATPase PPA1 subunit 1)
- VhaAC39-1 (Vacuolar H[+] ATPase AC39 subunit 1)
- Vha16-5 (Vacuolar H[+] ATPase 16kD subunit 5)
- VhaM9.7-b (Vacuolar H[+] ATPase M9.7 subunit b)
- VhaPPA1-2 (Vacuolar H[+] ATPase PPA1 subunit 2)
- Vha16-4 (Vacuolar H[+] ATPase 16kD subunit 4)
- VhaAC39-2 (Vacuolar H[+] ATPase AC39 subunit 2)
- Vha100-1 (Vacuolar H[+] ATPase 100kD subunit 1)
- VhaM9.7-c (Vacuolar H[+] ATPase M9.7 subunit c)
- Vha100-3 (Vacuolar H[+] ATPase 100kD subunit 3)
- VhaM9.7-a (Vacuolar H[+] ATPase M9.7 subunit a)
- Vha100-5 (Vacuolar H[+] ATPase 100kD subunit 5)

Further genes annotated to more specific terms (2):
- CG11269 (uncharacterized protein)
- RNASEK (Ribonuclease kappa)
